Cell type: Class-switched memory B-cells
Species: Homo sapiens
Database: xCell

Signature 1 from BLUEPRINT (12):
RAD17, UBE2I, DEPDC5, PTPN6, BLK, TRAF3, RAPGEF1, TNFRSF17, CR1, EPS15, UBE2G1, BAIAP3

Signature 2 from BLUEPRINT (28):
- PIKFYVE (phosphoinositide kinase, FYVE-type zinc finger containing)
- CPSF4 (cleavage and polyadenylation specific factor 4)
- CIAO3 (cytosolic iron-sulfur assembly component 3)
- UBE2I (ubiquitin conjugating enzyme E2 I)
- PRDM10 (PR/SET domain 10)
- TAF6 (TATA-box binding protein associated factor 6)
- NDUFA9 (NADH:ubiquinone oxidoreductase subunit A9)
- UBE2N (ubiquitin conjugating enzyme E2 N)
- TNFRSF17 (TNF receptor superfamily member 17)
- TRRAP (transformation/transcription domain associated protein)
- SCRN1 (secernin 1)
- RAPGEF1 (Rap guanine nucleotide exchange factor 1)
- RAD17 (RAD17 checkpoint clamp loader component)
- DEPDC5 (DEP domain containing 5, GATOR1 subcomplex subunit)
- SP140 (SP140 nuclear body protein)
- TNFRSF13B (TNF receptor superfamily member 13B)
- ABI1 (abl interactor 1)
- CR1 (complement C3b/C4b receptor 1 (Knops blood group))
- SUB1 (SUB1 regulator of transcription)
- EPS15 (epidermal growth factor receptor pathway substrate 15)
- BAIAP3 (BAI1 associated protein 3)
- UBE2G1 (ubiquitin conjugating enzyme E2 G1)
- TRAF3 (TNF receptor associated factor 3)
- ADAMDEC1 (ADAM like decysin 1)
- SLC12A3 (solute carrier family 12 member 3)
- AFTPH (aftiphilin)
- BLK (BLK proto-oncogene, Src family tyrosine kinase)
- PTPN6 (protein tyrosine phosphatase non-receptor type 6)

Signature 3 from BLUEPRINT (20):
ABI1 AFTPH BAIAP3 BLK CR1 DEPDC5 EPS15 NDUFA9 NGLY1 PIKFYVE PRDM10 PTPN6 RAD17 RAPGEF1 SEC24A TNFRSF13B TNFRSF17 TRAF3 UBE2G1 UBE2I

Signature 1 from NOVERSHTERN (16):
- BAIAP3 (BAI1 associated protein 3)
- BLK (BLK proto-oncogene, Src family tyrosine kinase)
- SPIB (Spi-B transcription factor)
- CD80 (CD80 molecule)
- TNFRSF13B (TNF receptor superfamily member 13B)
- TNFRSF17 (TNF receptor superfamily member 17)
- HLA-DQB2 (major histocompatibility complex, class II, DQ beta 2)
- COL19A1 (collagen type XIX alpha 1 chain)
- PAX5 (paired box 5)
- ZBTB32 (zinc finger and BTB domain containing 32)
- SNED1 (sushi, nidogen and EGF like domains 1)
- GPR25 (G protein-coupled receptor 25)
- MS4A1 (membrane spanning 4-domains A1)
- CXCR5 (C-X-C motif chemokine receptor 5)
- KHDRBS2 (KH RNA binding domain containing, signal transduction associated 2)
- FCRL2 (Fc receptor like 2)

Signature 2 from NOVERSHTERN (14):
- BAIAP3 (BAI1 associated protein 3)
- BLK (BLK proto-oncogene, Src family tyrosine kinase)
- CD80 (CD80 molecule)
- COL19A1 (collagen type XIX alpha 1 chain)
- CXCR5 (C-X-C motif chemokine receptor 5)
- FCRL2 (Fc receptor like 2)
- GPR25 (G protein-coupled receptor 25)
- HLA-DQB2 (major histocompatibility complex, class II, DQ beta 2)
- MS4A1 (membrane spanning 4-domains A1)
- PAX5 (paired box 5)
- SNED1 (sushi, nidogen and EGF like domains 1)
- SPIB (Spi-B transcription factor)
- TNFRSF13B (TNF receptor superfamily member 13B)
- ZBTB32 (zinc finger and BTB domain containing 32)

Signature 3 from NOVERSHTERN (14):
BAIAP3, BLK, CD80, COL19A1, CXCR5, FCRL2, GPR25, HLA-DQB2, MS4A1, PAX5, SNED1, SPIB, TNFRSF13B, ZBTB32
